Organism: Drosophila melanogaster
Source: Gene Ontology annotations
Aspect: biological process
Evidence codes: IBA biological aspect of ancestor; IMP mutant phenotype

Genes annotated directly (2):
- mas (masquerade): involved in, IMP PMID:8817456
- C3G (C3G guanyl-nucleotide exchange factor): involved in, IBA

Further genes annotated to more specific terms (25):
futsch, Vang, stan, mTor, spict, mmy, Archease, S6k, Seipin, spas, TBPH, Rac1, fz, chic, ringer, dsh, AMPKalpha, raptor, Akt, Imp, pk, Wnt5, Rop, atl, Rheb

GO term: positive regulation of neuron projection development
Any process that increases the rate, frequency or extent of neuron projection development. Neuron projection development is the process whose specific outcome is the progression of a neuron projection over time, from its formation to the mature structure. A neuron projection is any process extending from a neural cell, such as axons or dendrites (collectively called neurites).
Identifier: GO:0010976
Parent terms: is a regulation of neuron projection development; is a positive regulation of cell projection organization
Regulates: positively regulates neuron projection development
Child terms with annotated genes: positive regulation of neuron projection regeneration (10); positive regulation of dendrite development (2); positive regulation of axon guidance (13)
